Transcription factor: Dnajc2 (DnaJ heat shock protein family (Hsp40) member C2)
Species: Mus musculus
Database: TFLink, small-scale evidence

Targets (1):
- Id1 (inhibitor of DNA binding 1, HLH protein): inferred by curator [TRRUST]; PMID 25361733, 29087512
